leptin-mediated signaling pathway
Sus scrofa, Gene Ontology annotations

The series of molecular signals initiated by leptin binding to its receptor on the surface of a cell, and ending with the regulation of a downstream cellular process, e.g. transcription. Leptin is a hormone manufactured primarily in the adipocytes of white adipose tissue, and the level of circulating leptin is directly proportional to the total amount of fat in the body.

Identifier: GO:0033210
Synonyms: leptin-mediated signalling pathway
Parent terms: is a cytokine-mediated signaling pathway; part of cellular response to leptin stimulus
Child terms with annotated genes: negative regulation of appetite by leptin-mediated signaling pathway (2)
Aspect: biological process
Evidence codes: IBA biological aspect of ancestor; IEA electronic annotation; ISS sequence or structural similarity

Genes annotated directly (4):
- LEPR (leptin receptor): involved in, IEA; ISS
- STAT3 (signal transducer and activator of transcription 3): involved in, ISS; IBA
- UGCG (UDP-glucose ceramide glucosyltransferase): involved in, IEA
- LEP (leptin): involved in, ISS; IEA

Further genes annotated to more specific terms (1):
- MKKS (MKKS centrosomal shuttling protein)
